PMC3102668-pone.0019774.s021.xls-LR Vs LT Down Ten Stages-Pig Gene Symbol
Homo sapiens, Enrichr library Rummagene signatures

Study: PMC3102668
Set type: gene sets mined from supplementary tables of open-access papers
Resource: https://rummagene.com/

Labelled down (18):
- EFNA1 (ephrin A1)
- HSD11B1 (hydroxysteroid 11-beta dehydrogenase 1)
- P4HA1 (prolyl 4-hydroxylase subunit alpha 1)
- RPN2 (ribophorin II)
- DPYD (dihydropyrimidine dehydrogenase)
- NFKB1 (nuclear factor kappa B subunit 1)
- PPP3CA (protein phosphatase 3 catalytic subunit alpha)
- ICAM1 (intercellular adhesion molecule 1)
- DLD (dihydrolipoamide dehydrogenase)
- STAT1 (signal transducer and activator of transcription 1)
- CACNA2D1 (calcium voltage-gated channel auxiliary subunit alpha2delta 1)
- TFRC (transferrin receptor)
- OXCT1 (3-oxoacid CoA-transferase 1)
- CAPN2 (calpain 2)
- IGFBP3 (insulin like growth factor binding protein 3)
- HK2 (hexokinase 2)
- BMAL1 (basic helix-loop-helix ARNT like 1)
- ATP6V1A (ATPase H+ transporting V1 subunit A)
